GO term: interleukin-23 complex
Species: Mus musculus
Database: Gene Ontology annotations
Description: A protein complex that is composed of an interleukin-23 alpha (p19, product of the IL23A gene) and an interleukin-12 beta (p40, product of the IL12B gene) subunit and is secreted into the extracellular space.
Identifier: GO:0070743
Synonyms: IL-23 complex
Parent terms: is a extracellular protein-containing complex
Aspect: cellular component
Evidence codes: IBA biological aspect of ancestor; IDA direct assay; IEA electronic annotation; ISO sequence orthology

Genes annotated directly (2):
- Il12b (interleukin 12b): part of, IDA PMID:11114383; IEA; ISO
- Il23a (interleukin 23, alpha subunit p19): part of, IDA PMID:11114383; IBA; IEA; ISO
